Gene set: NAF1
Species: Saccharomyces cerevisiae
Database: YeastEnrichr library PPI Hubs BioGRID 2018
Set type: interaction partners of the named gene

Genes (98):
- ASF2 (Asf2p)
- C1ORF94
- CBC2 (nuclear cap-binding protein subunit CBC2)
- CBF5 (pseudouridine synthase CBF5)
- CCR4 (CCR4-NOT core exoribonuclease subunit CCR4)
- DCP1 (Dcp1p)
- DHH1 (DExD/H-box ATP-dependent RNA helicase DHH1)
- EBP2 (Ebp2p)
- EDE1 (Ede1p)
- ERB1 (ribosome biogenesis protein ERB1)
- GAR1 (H/ACA snoRNP pseudouridylase subunit GAR1)
- GCD6 (translation initiation factor eIF2B catalytic subunit epsilon)
- GTS1 (Gts1p)
- HEK2 (Hek2p)
- HSC82 (Hsp90 family chaperone HSC82)
- HSP82 (Hsp90 family chaperone HSP82)
- IMD4 (IMP dehydrogenase IMD4)
- MMS22 (Mms22p)
- MUD1 (Mud1p)
- NAF1 (RNA-binding snoRNP assembly protein)
- NAM7 (ATP-dependent RNA helicase NAM7)
- NAM8 (Nam8p)
- NET1 (Net1p)
- NHP2 (snoRNA-binding protein NHP2)
- NOP1 (rRNA methyltransferase NOP1)
- NOP10 (snoRNP complex protein NOP10)
- NOP56 (snoRNP complex protein NOP56)
- NOP58 (RNA-processing protein NOP58)
- NOP7 (mRNA-binding ribosome synthesis protein NOP7)
- NSE3 (Smc5-Smc6 complex subunit NSE3)
- NSR1 (Nsr1p)
- NUP2 (nucleoporin NUP2)
- PAT1 (deadenylation-dependent mRNA-decapping factor PAT1)
- PBP1 (Pbp1p)
- PMA1 (H(+)-exporting P2-type ATPase PMA1)
- PMA2 (H(+)-exporting P2-type ATPase PMA2)
- PRS4 (ribose phosphate diphosphokinase subunit PRS4)
- RFA1 (replication factor A subunit protein RFA1)
- RPC40 (DNA-directed RNA polymerase core subunit RPC40)
- RPL10 (60S ribosomal protein uL16 RPL10)
- RPL13A (60S ribosomal protein eL13 RPL13A)
- RPL13B (60S ribosomal protein eL13 RPL13B)
- RPL14A (60S ribosomal protein eL14 RPL14A)
- RPL14B (60S ribosomal protein eL14 RPL14B)
- RPL15A (60S ribosomal protein eL15 RPL15A)
- RPL15B (60S ribosomal protein eL15 RPL15B)
- RPL16B (60S ribosomal protein uL13 RPL16B)
- RPL21A (60S ribosomal protein eL21 RPL21A)
- RPL21B (60S ribosomal protein eL21 RPL21B)
- RPL24A (60S ribosomal protein eL24 RPL24A)
- RPL25 (60S ribosomal protein uL23 RPL25)
- RPL26A (60S ribosomal protein uL24 RPL26A)
- RPL27A (60S ribosomal protein eL27 RPL27A)
- RPL28 (60S ribosomal protein uL15 RPL28)
- RPL3 (60S ribosomal protein uL3 RPL3)
- RPL32 (60S ribosomal protein eL32 RPL32)
- RPL36A (60S ribosomal protein eL36 RPL36A)
- RPL36B (60S ribosomal protein eL36 RPL36B)
- RPL4A (60S ribosomal protein uL4 RPL4A)
- RPL4B (60S ribosomal protein uL4 RPL4B)
- RPL5 (60S ribosomal protein uL18 RPL5)
- RPL6A (60S ribosomal protein eL6 RPL6A)
- RPL6B (60S ribosomal protein eL6 RPL6B)
- RPL7A (60S ribosomal protein uL30 RPL7A)
- RPL7B (60S ribosomal protein uL30 RPL7B)
- RPO21 (DNA-directed RNA polymerase II core subunit RPO21)
- RPS0A (40S ribosomal protein uS2 RPS0A)
- RPS0B (40S ribosomal protein uS2 RPS0B)
- RPS14A (40S ribosomal protein uS11 RPS14A)
- RPS14B (40S ribosomal protein uS11 RPS14B)
- RPS15 (40S ribosomal protein uS19 RPS15)
- RPS17A (40S ribosomal protein eS17 RPS17A)
- RPS17B (40S ribosomal protein eS17 RPS17B)
- RPS19A (40S ribosomal protein eS19 RPS19A)
- RPS19B (40S ribosomal protein eS19 RPS19B)
- RPS1B (40S ribosomal protein eS1 RPS1B)
- RPS2 (40S ribosomal protein uS5 RPS2)
- RPS21A (40S ribosomal protein eS21 RPS21A)
- RPS22A (40S ribosomal protein uS8 RPS22A)
- RPS3 (40S ribosomal protein uS3 RPS3)
- RPS5 (40S ribosomal protein uS7 RPS5)
- RPS7A (40S ribosomal protein eS7 RPS7A)
- RPS9A (40S ribosomal protein uS4 RPS9A)
- RPS9B (40S ribosomal protein uS4 RPS9B)
- RRP5 (Rrp5p)
- SHQ1 (Hsp90 cochaperone SHQ1)
- SIS1 (type II HSP40 co-chaperone SIS1)
- SPT16 (chromatin-remodeling protein SPT16)
- SSA1 (Hsp70 family ATPase SSA1)
- SSA2 (Hsp70 family chaperone SSA2)
- SSA3 (Hsp70 family ATPase SSA3)
- SSA4 (Hsp70 family chaperone SSA4)
- SSB1 (Hsp70 family ATPase SSB1)
- SSB2 (Hsp70 family ATPase SSB2)
- SUB1 (chromatin-binding transcription coactivator SUB1)
- SUP35 (translation termination factor GTPase eRF3)
- TFG1 (transcription factor IIF subunit TFG1)
- TIF4631 (translation initiation factor eIF4G)
